GO term: formimidoyltetrahydrofolate cyclodeaminase activity
Species: Dictyostelium discoideum
Database: Gene Ontology annotations
Description: Catalysis of the reaction: 5-formimidoyltetrahydrofolate + 2 H+ = 5,10-methenyltetrahydrofolate + NH4.
Identifier: GO:0030412
Parent terms: is a ammonia-lyase activity
Aspect: molecular function
Evidence codes: IBA biological aspect of ancestor; IEA electronic annotation; ISS sequence or structural similarity

Genes annotated directly (1):
- ftcd (hypothetical protein): enables, IEA; ISS; IBA
